Organism: Homo sapiens
Source: Enrichr library lncHUB lncRNA Co-Expression
Set type: genes whose expression correlates most with the named gene across public RNA-seq samples
Resource: https://amp.pharm.mssm.edu/lnchub/

Genes (100):
ATG10, ENDOG, ZFAND2B, CCS, RPLP2, RPL18, RPL21, AURKAIP1, NFKBIL1, PMFBP1, RPS9, TRIR, FAM174C, NOSIP, SDHAF1, RPL39, RPL14, MZT2A, RPL13, BRICD5, MRPL23, NDUFAF8, FAU, RPL36A, MCMDC2,
MRPL27, NDUFA11, RAD9A, ZNF784, ZNF593, ZNHIT2, MRPL52, DNAJC4, INAFM1, RPS11, RPL34, ZNF524, NDUFA3, SNRNP35, RPS28, PET100, PNKP, TSSC4, LSMEM2, MBLAC1, MRPL53, RPS27, MAP2K2, ALKBH7, RFXANK,
LAMTOR4, LENG1, NSMCE1, USE1, NAA38, LBHD1, GADD45GIP1, BCL7C, NR2C2AP, NOP53, CDPF1, ARL6IP4, RPL27A, RPL36, NENF, RPL35, CCDC85B, SLX9, CCDC12, NDUFA13, DNLZ, RPL28, CCDC73, ETV2, ZNF581,
PAM16, METTL26, LENG9, SURF2, TOMM20L, SGF29, ELOB, RPS15, EDF1, ATP5F1D, MRPL54, TFPT, MZT2B, PAXX, UQCC3, YBEY, CCDC61, P2RY11, MRPL28, MICOS13, TZMP1, RPS19, REX1BD, YJU2, C1orf50

Gene set: NOP53-AS1
